# 3'-5' exonuclease activity (GO:0008408)

Organism: Mus musculus
Source: miEAA, GO Annotations indirect mature

microRNAs (23):
- mmu-miR-10a-5p
- mmu-miR-10b-5p
- mmu-miR-1195
- mmu-miR-124-3p
- mmu-miR-140-5p
- mmu-miR-3082-5p
- mmu-miR-3089-5p
- mmu-miR-339-5p
- mmu-miR-452-3p
- mmu-miR-466d-5p
- mmu-miR-466h-5p
- mmu-miR-466i-5p
- mmu-miR-466j
- mmu-miR-466k
- mmu-miR-466l-5p
- mmu-miR-466m-5p
- mmu-miR-466n-5p
- mmu-miR-5104
- mmu-miR-665-3p
- mmu-miR-669m-5p
- mmu-miR-706
- mmu-miR-804
- mmu-miR-871-5p
